Organism: Homo sapiens
Source: Harmonizome dataset WikiPathways Pathways 2024
Set type: pathway
Association: protein-pathway associations from curated pathways
Measurement: association by literature curation

Genes (88):
- RPL18 (ribosomal protein L18)
- RPS20 (ribosomal protein S20)
- RPS6KB1 (ribosomal protein S6 kinase B1)
- RPL8 (ribosomal protein L8)
- RPL35A (ribosomal protein L35a)
- RPL15 (ribosomal protein L15)
- RPS4Y1 (ribosomal protein S4 Y-linked 1)
- RPL10 (ribosomal protein L10)
- RPL3 (ribosomal protein L3)
- RPL12 (ribosomal protein L12)
- RPL17 (ribosomal protein L17)
- RPS10 (ribosomal protein S10)
- RPL18A (ribosomal protein L18a)
- RPL41 (ribosomal protein L41)
- RPS2 (ribosomal protein S2)
- RPL31 (ribosomal protein L31)
- RPLP0 (ribosomal protein lateral stalk subunit P0)
- RPS21 (ribosomal protein S21)
- RPSA (ribosomal protein SA)
- RPL19 (ribosomal protein L19)
- RPL39 (ribosomal protein L39)
- RPS24 (ribosomal protein S24)
- RPL32 (ribosomal protein L32)
- RPS12 (ribosomal protein S12)
- RPL21 (ribosomal protein L21)
- RPS3A (ribosomal protein S3A)
- RPS13 (ribosomal protein S13)
- UBA52 (ubiquitin A-52 residue ribosomal protein fusion product 1)
- RPS27A (ribosomal protein S27a)
- RPS9 (ribosomal protein S9)
- RPL24 (ribosomal protein L24)
- RPL3L (ribosomal protein L3 like)
- RPL34 (ribosomal protein L34)
- FAU (FAU ubiquitin like and ribosomal protein S30 fusion)
- RPS6KA6 (ribosomal protein S6 kinase A6)
- RPS6KB2 (ribosomal protein S6 kinase B2)
- MRPL19 (mitochondrial ribosomal protein L19)
- RPS5 (ribosomal protein S5)
- RPL36A (ribosomal protein L36a)
- RPL36 (ribosomal protein L36)
- RPL5 (ribosomal protein L5)
- RPS28 (ribosomal protein S28)
- RPL37A (ribosomal protein L37a)
- RPL23 (ribosomal protein L23)
- RPS27 (ribosomal protein S27)
- RPS16 (ribosomal protein S16)
- RPL13A (ribosomal protein L13a)
- RPL11 (ribosomal protein L11)
- RPL37 (ribosomal protein L37)
- RPS23 (ribosomal protein S23)
- RPS26 (ribosomal protein S26)
- RPL7 (ribosomal protein L7)
- RPS4X (ribosomal protein S4 X-linked)
- RPS15 (ribosomal protein S15)
- RPL14 (ribosomal protein L14)
- RPL23A (ribosomal protein L23a)
- RPS19 (ribosomal protein S19)
- RPS25 (ribosomal protein S25)
- RPS18 (ribosomal protein S18)
- RPL27 (ribosomal protein L27)
- RPL30 (ribosomal protein L30)
- RPL27A (ribosomal protein L27a)
- RPS6KA3 (ribosomal protein S6 kinase A3)
- RPS17 (ribosomal protein S17)
- RPL26 (ribosomal protein L26)
- RPL9 (ribosomal protein L9)
- RPL38 (ribosomal protein L38)
- RPL10A (ribosomal protein L10a)
- RPS6 (ribosomal protein S6)
- RPS8 (ribosomal protein S8)
- RPL7A (ribosomal protein L7a)
- RPS6KA2 (ribosomal protein S6 kinase A2)
- RPL4 (ribosomal protein L4)
- RPS14 (ribosomal protein S14)
- RPS15A (ribosomal protein S15a)
- RPS6KA1 (ribosomal protein S6 kinase A1)
- RPLP1 (ribosomal protein lateral stalk subunit P1)
- RPS7 (ribosomal protein S7)
- RPLP2 (ribosomal protein lateral stalk subunit P2)
- RPL6 (ribosomal protein L6)
- RPL29 (ribosomal protein L29)
- RPS3 (ribosomal protein S3)
- RPS29 (ribosomal protein S29)
- RPL22 (ribosomal protein L22)
- RPL13 (ribosomal protein L13)
- RPS11 (ribosomal protein S11)
- RPL28 (ribosomal protein L28)
- RPL35 (ribosomal protein L35)

Gene set: Cytoplasmic ribosomal proteins
Link: https://www.wikipathways.org/pathways/WP477.html
